Set: Microcephaly-capillary malformation syndrome ORPHA:294016
Species: Homo sapiens
Database: Enrichr library Orphanet Augmented 2021
Set type: genes associated with a disease
Resource: http://www.orphadata.org/

Genes (101):
- AAGAB (alpha and gamma adaptin binding protein)
- ACP1 (acid phosphatase 1)
- ACTL6A (actin like 6A)
- AIMP1 (aminoacyl tRNA synthetase complex interacting multifunctional protein 1)
- APTX (aprataxin)
- CBX3 (chromobox 3)
- CCDC43 (coiled-coil domain containing 43)
- CCT8 (chaperonin containing TCP1 subunit 8)
- CDC123 (cell division cycle 123)
- CDC23 (cell division cycle 23)
- CHCHD3 (coiled-coil-helix-coiled-coil-helix domain containing 3)
- CHCHD4 (coiled-coil-helix-coiled-coil-helix domain containing 4)
- CLNS1A (chloride nucleotide-sensitive channel 1A)
- COIL (coilin)
- COPS3 (COP9 signalosome subunit 3)
- CPSF3 (cleavage and polyadenylation specific factor 3)
- CSE1L (chromosome segregation 1 like)
- CYB5B (cytochrome b5 type B)
- DARS1 (aspartyl-tRNA synthetase 1)
- DENR (density regulated re-initiation and release factor)
- DRG1 (developmentally regulated GTP binding protein 1)
- EIF2S1 (eukaryotic translation initiation factor 2 subunit alpha)
- EIF2S2 (eukaryotic translation initiation factor 2 subunit beta)
- EIF3I (eukaryotic translation initiation factor 3 subunit I)
- EIF3M (eukaryotic translation initiation factor 3 subunit M)
- FARSB (phenylalanyl-tRNA synthetase subunit beta)
- GART (phosphoribosylglycinamide formyltransferase, phosphoribosylglycinamide synthetase, phosphoribosylaminoimidazole synthetase)
- GGCT (gamma-glutamylcyclotransferase)
- GLO1 (glyoxalase I)
- GNPAT (glyceronephosphate O-acyltransferase)
- GPN1 (GPN-loop GTPase 1)
- GTF2F2 (general transcription factor IIF subunit 2)
- GTF3C3 (general transcription factor IIIC subunit 3)
- HNRNPC (heterogeneous nuclear ribonucleoprotein C)
- HNRNPK (heterogeneous nuclear ribonucleoprotein K)
- HNRNPR (heterogeneous nuclear ribonucleoprotein R)
- ILF2 (interleukin enhancer binding factor 2)
- IMMT (inner membrane mitochondrial protein)
- INTS13 (integrator complex subunit 13)
- KARS1 (lysyl-tRNA synthetase 1)
- METAP1 (methionyl aminopeptidase 1)
- MGME1 (mitochondrial genome maintenance exonuclease 1)
- MMADHC (metabolism of cobalamin associated D)
- MRM2 (mitochondrial rRNA methyltransferase 2)
- MRPL19 (mitochondrial ribosomal protein L19)
- MRPL3 (mitochondrial ribosomal protein L3)
- MRPL30 (mitochondrial ribosomal protein L30)
- MRPS10 (mitochondrial ribosomal protein S10)
- MRPS16 (mitochondrial ribosomal protein S16)
- MRPS22 (mitochondrial ribosomal protein S22)
- MTCH2 (mitochondrial carrier 2)
- MTIF2 (mitochondrial translational initiation factor 2)
- NCBP2 (nuclear cap binding protein subunit 2)
- NIF3L1 (NGG1 interacting factor 3 like 1)
- NIFK (nucleolar protein interacting with the FHA domain of MKI67)
- NOL10 (nucleolar protein 10)
- NOL11 (nucleolar protein 11)
- NUDT5 (nudix hydrolase 5)
- NUP37 (nucleoporin 37)
- OLA1 (Obg like ATPase 1)
- PA2G4 (proliferation-associated 2G4)
- PLRG1 (pleiotropic regulator 1)
- PPIA (peptidylprolyl isomerase A)
- PPIL1 (peptidylprolyl isomerase like 1)
- PRELID3B (PRELI domain containing 3B)
- PRMT5 (protein arginine methyltransferase 5)
- PRPF4 (pre-mRNA splicing tri-snRNP complex factor PRPF4)
- PSMA4 (proteasome 20S subunit alpha 4)
- PSMC1 (proteasome 26S subunit, ATPase 1)
- PSMC2 (proteasome 26S subunit, ATPase 2)
- PSMD1 (proteasome 26S subunit, non-ATPase 1)
- PSMD11 (proteasome 26S subunit, non-ATPase 11)
- PSMD14 (proteasome 26S subunit, non-ATPase 14)
- PTGES3 (prostaglandin E synthase 3)
- PWP1 (PWP1 homolog, endonuclein)
- RAN (RAN, member RAS oncogene family)
- RARS1 (arginyl-tRNA synthetase 1)
- RFC5 (replication factor C subunit 5)
- RTRAF (RNA transcription, translation and transport factor)
- SF3A3 (splicing factor 3a subunit 3)
- SF3B6 (splicing factor 3b subunit 6)
- SNRPD3 (small nuclear ribonucleoprotein D3 polypeptide)
- SNRPG (small nuclear ribonucleoprotein polypeptide G)
- SNW1 (SNW domain containing 1)
- SRP54 (signal recognition particle 54)
- SRP72 (signal recognition particle 72)
- SRPK1 (SRSF protein kinase 1)
- SSBP1 (single stranded DNA binding protein 1)
- STAMBP (STAM binding protein)
- SUMO2 (small ubiquitin like modifier 2)
- TARS1 (threonyl-tRNA synthetase 1)
- TBCA (tubulin folding cofactor A)
- TIMCC (TIM double twin CX3C motif chaperone)
- TIMMDC1 (translocase of inner mitochondrial membrane domain containing 1)
- TIPRL (TOR signaling pathway regulator)
- TSN (translin)
- TTC1 (tetratricopeptide repeat domain 1)
- VDAC2 (voltage dependent anion channel 2)
- VTA1 (vesicle trafficking 1)
- XRCC5 (X-ray repair cross complementing 5)
- ZC3H15 (zinc finger CCCH-type containing 15)
